factor VIII deficiency
Danio rerio, Alliance of Genome Resources disease annotations

A hemophilia that has material basis in Factor VIII deficiency, which results in the formation of fibrin deficient clots which makes coagulation much more prolonged.

Identifier: DOID:12134
Synonyms: classic hemophilia; classic hemophilia A; classic hemophilias; congenital factor 8 deficiency; congenital factor VIII deficiency; congenital factor VIII disorder
Parent terms: is a hemophilia; is a X-linked recessive disease; is a hemorrhagic disease; is a Inherited Blood Coagulation Disease; is a Coagulation Protein Disorders
Child terms with annotated genes: autosomal hemophilia A (1)
Evidence codes: IEA electronic annotation; TAS traceable author statement

Associated genes (31):
- bfb (complement component bfb): marker via orthology, IEA based on CFB (Hsa)
- c3a.1 (complement C3a, tandem duplicate 1): marker via orthology, IEA based on C3 (Hsa)
- c3a.2 (complement C3a, tandem duplicate 2): marker via orthology, IEA based on C3 (Hsa)
- c3a.3 (complement C3a, tandem duplicate 3): marker via orthology, IEA based on C3 (Hsa)
- c3a.4 (complement C3a, tandem duplicate 4): marker via orthology, IEA based on C3 (Hsa)
- c3a.6 (complement C3a, tandem duplicate 6): marker via orthology, IEA based on C3 (Hsa)
- c3b.1 (complement C3b, tandem duplicate 1): marker via orthology, IEA based on C3 (Hsa)
- c3b.2 (complement C3b, tandem duplicate 2): marker via orthology, IEA based on C3 (Hsa)
- c5 (complement C5): marker via orthology, IEA based on C5 (Hsa)
- cfb (complement factor B): marker via orthology, IEA based on CFB (Hsa)
- cfbl (complement factor b, like): marker via orthology, IEA based on CFB (Hsa)
- cfp (complement factor properdin): marker via orthology, IEA based on CFP (Hsa)
- f2 (coagulation factor II, thrombin): implicated via orthology, IEA based on F2 (Hsa)
- f8 (coagulation factor VIII, procoagulant component): implicated, TAS (sa19072) PMID:38874909 | implicated via orthology, IEA based on F8 (Hsa), F8 (Mmu), F8 (Rno)
- hmox1a (heme oxygenase 1a): implicated via orthology, IEA based on HMOX1 (Hsa)
- hmox1b (heme oxygenase 1b): implicated via orthology, IEA based on HMOX1 (Hsa)
- ifng1 (interferon gamma 1): implicated via orthology, IEA based on IFNG (Hsa)
- ifng1r (interferon gamma related): implicated via orthology, IEA based on IFNG (Hsa)
- il10 (interleukin 10): implicated via orthology, IEA based on IL10 (Hsa)
- lman1 (lectin, mannose binding 1): implicated via orthology, IEA based on LMAN1 (Hsa)
- mcfd2 (multiple coagulation factor deficiency 2, ER cargo receptor complex subunit): implicated via orthology, IEA based on MCFD2 (Hsa)
- mhc2daa (major histocompatibility complex class II DAA gene): implicated via orthology, IEA based on HLA-DQA1 (Hsa)
- mhc2dga (major histocompatibility complex class II DGA gene): implicated via orthology, IEA based on HLA-DQA1 (Hsa)
- mthfr (methylenetetrahydrofolate reductase (NAD(P)H)): implicated via orthology, IEA based on MTHFR (Hsa)
- plat (plasminogen activator, tissue): implicated via orthology, IEA based on PLAT (Hsa)
- si:busm1-194e12.8 (si:busm1-194e12.8): implicated via orthology, IEA based on HLA-DQA1 (Hsa)
- si:ch73-237c6.1 (si:ch73-237c6.1): marker via orthology, IEA based on CFP (Hsa)
- tfpia (tissue factor pathway inhibitor a): implicated via orthology, IEA based on TFPI (Hsa)
- tgfb1a (transforming growth factor, beta 1a): implicated via orthology, IEA based on TGFB1 (Hsa)
- tgfb1b (transforming growth factor, beta 1b): implicated via orthology, IEA based on TGFB1 (Hsa)
- zgc:123107 (zgc:123107): implicated via orthology, IEA based on HLA-DQA1 (Hsa)
